tRNA (guanine(46)-N7)-methyltransferase activity
Candida tropicalis MYA-3404, Gene Ontology annotations

Catalysis of the reaction: guanosine46 in tRNA + S-adenosyl-L-methionine = N7-methylguanosine46 in tRNA + S-adenosyl-L-homocysteine.

Identifier: GO:0008176
Synonyms: tRNA (guanine(46)-N7-)-methyltransferase activity; tRNA (guanosine(46)-N(7))-methyltransferase activity; tRNA (guanosine(46)-N7)-methyltransferase activity; tRNA (guanosine(46)-N7-)-methyltransferase activity
Parent terms: is a tRNA (guanine) methyltransferase activity
Aspect: molecular function
Evidence codes: IEA electronic annotation

Genes annotated directly (1):
- CTRG_00433 (tRNA (guanine46-N7)-methyltransferase): enables, IEA
